Transcription factor: Thap11 (THAP domain containing 11)
Species: Mus musculus
Database: TransmiR v3, ChIP-seq

Level 1: binding at a predicted promoter (2):
- mmu-mir-6236
- mmu-mir-1945

Level 2: binding at a promoter supported by high-throughput data (3):
mmu-mir-7237 mmu-mir-706 mmu-mir-1958
